GO term: norepinephrine-epinephrine-mediated vasodilation involved in regulation of systemic arterial blood pressure
Species: Bos taurus
Database: Gene Ontology annotations
Description: A process that results in an increase in the diameter of an artery during the norepinephrine-epinephrine response to blood pressure change.
Identifier: GO:0002025
Synonyms: noradrenaline-adrenaline vasodilation involved in regulation of blood pressure; norepinephrine-epinephrine vasodilation during blood pressure regulation; vasodilation by norepinephrine-epinephrine involved in regulation of systemic arterial blood pressure
Parent terms: is a negative regulation of systemic arterial blood pressure; is a vasodilation; part of regulation of systemic arterial blood pressure by norepinephrine-epinephrine
Aspect: biological process
Evidence codes: IBA biological aspect of ancestor

Genes annotated directly (3):
- ADRB1 (adrenoceptor beta 1): involved in, IBA
- ADRB2 (adrenoceptor beta 2): involved in, IBA
- ADRB3 (adrenoceptor beta 3): involved in, IBA
